Organism: Mus musculus
Source: Enrichr
Each entry lists gene sets from embryonic stem cell studies: binding targets, perturbation responses, interactions and screen hits.

## Protein POU5F1-19536159
Genes: Yy1, Ctcf

## Protein SALL4-19440552
Genes: Mta1, Mta2, Hdac1, Hdac2, Rbbp4, Rbbp7

## Protein NANOG-18454141
Genes: Mta1, Mta2

## Protein IL6ST-19544440
Genes: Yes1, Pik3ca, Lifr

## Protein NANOG-18223644
Genes: Rela, Rel, Relb

## Protein WWTR1-18568018
Genes: Smad3, Smad2, Smad4

## Protein XPO4-19349578
Genes: Sox2, Sry

## Protein E2F4-20946988
Genes: CDC2, Ccna2, Rbl1, Ldha, Tfdp2, Tdp2, Tdp1, Epha4

## Protein HELLS-16395332
Genes: Dnmt3a, Dnmt3b

## Protein CTNNB1-17372190
Genes: Crebbp, Ep300

## Protein NR6A1-17030610
Genes: Mbd2, Mbd3

## Protein ZSCAN10-19740739
Genes: Sox2, Pou5f1

## Protein NOTCH1-18055449
Genes: Rbpj

## Protein JARID2-20075857
Genes: Suz12, Eed, Ezh2

## Protein SALL1-21062744
Genes: Sox2, Nanog

## Protein MYC-20946988
Genes: Max, Trrap, Epc1, Epc2, Ep400, Dmap1, Brd8

## Protein LIFR-19544440
Genes: Yes1, Pik3ca

## Protein WIZ-16702210
Genes: Ctbp2, Ehmt1, Ehmt2

## TP53-12145208
Genes: Crebbp, Ets1

## Protein KLF4-19816951
Genes: Sox2, Pou5f1

## Protein ATRX-20110566
Genes: Cbx5, H3.3

## Protein MIZF-17520687
Genes: Npat

## Protein SOCS3-19056487
Genes: Il6st, Jak1

## Protein GJA1-18055446
Genes: Gjc1, Gjb3

## RNAiScreen 16767105
Genes: Esrrb, MM.343880, MM.219358, MM.276044, Sox2, Tcl1, Dppa4, Nanog, Pou5f1, Tbx3

## Protein NR6A1-16631596
Genes: Dnmt3a, Dnmt3b

## Protein NR0B1-17093407
Genes: Esrrb, Pelo, Sp1, Sall4, Rest, Rif1, Zfp609, Trim28

## KLF5-18983969
Genes: Mta2, Hdac2

## Protein NOTCH2-18055449
Genes: Rbpj

## Protein PXN-11791180
Genes: Src, Ptk2

## Protein DNMT3L-17687327
Genes: Dnmt3b, Hist3

## Protein MED23-11934987
Genes: Med24, Med16

## Protein ZFP281-17093407
Genes: Sall4, Rif1, Dpf2, Cdk1, Ewsr1


Collection: ESCAPE
